Phenotype: abdominal 1 lateral campaniform sensillum lc1
Species: Drosophila melanogaster
Database: FlyBase phenotype annotations (phenotypic class, or the anatomical structure affected)
Description: Any abdominal lateral campaniform sensillum lc1 (FBbt:00002855) that is part of some abdominal segment 1 (FBbt:00000022).
Identifier: FBbt:00002856
Synonyms: abdominal 1 lateral sensillum campaniformium lc1
Parent terms: is a abdominal lateral campaniform sensillum lc1; part of larval abdominal segment 1

Genes whose perturbation gives this phenotype (1):
- Nrg (Neuroglian): Nrg<l10> (larval stage, heat sensitive) PMID:9058324
